GO term: interleukin-12-mediated signaling pathway
Species: Macaca mulatta
Database: Gene Ontology annotations
Description: The series of molecular signals initiated by interleukin-12 binding to its receptor on the surface of a target cell, and ending with the regulation of a downstream cellular process, e.g. transcription.
Identifier: GO:0035722
Synonyms: IL-12-mediated signaling pathway; interleukin-12-mediated signalling pathway
Parent terms: is a cytokine-mediated signaling pathway; part of cellular response to interleukin-12
Aspect: biological process
Evidence codes: IBA biological aspect of ancestor; IEA electronic annotation

Genes annotated directly (2):
- IL12A (interleukin 12A): involved in, IBA; IEA
- IL12B (interleukin 12B): involved in, IBA; IEA

Genes annotated directly: involved in, IEA (6):
- IL12RB1 (interleukin 12 receptor subunit beta 1)
- IL12RB2 (interleukin 12 receptor subunit beta 2)
- JAK2 (Janus kinase 2)
- PLCB1 (phospholipase C beta 1)
- STAT4 (signal transducer and activator of transcription 4)
- TYK2 (tyrosine kinase 2)
